Synapses, Eye
Homo sapiens, ScType database

Tissue: Eye

Expressed markers (4):
- DLG4 (discs large MAGUK scaffold protein 4)
- HOMER1 (homer scaffold protein 1)
- SLC32A1 (solute carrier family 32 member 1)
- SYP (synaptophysin)
